Organism: Mus musculus
Source: CellMarker 2.0
Tissue: Pancreas
Condition: normal

Marker genes (3):
- Cd19 (CD19 antigen): experiment (PMID 34973294)
- Cd79a (CD79A antigen (immunoglobulin-associated alpha)): experiment (PMID 34973294)
- Cd79b (CD79B antigen): experiment (PMID 34973294)

Cell type: B cell, Pancreas
Cell Ontology: CL:0000236
Papers: Loss of Rnf43 Accelerates Kras-Mediated Neoplasia and Remodels the Tumor Immune Microenvironment in Pancreatic Adenocarcinoma. Gastroenterology 2022 (PMID 34973294)
